Organism: Homo sapiens
Source: Harmonizome
SNP-phenotype associations curated by ClinVar users from various sources

CHUK (Cocoon syndrome)
IGF1R (Insulin-like growth factor 1 resistance to)
SCNN1A, SCNN1B (Pseudohypoaldosteronism type 1 autosomal recessive)
PRDM5 (Brittle cornea syndrome 2)
PRKAG3 (Glycogen content in skeletal muscle, increased)
SLC5A2 (Familial renal glucosuria)
SHANK3 (Schizophrenia 15)
POU1F1 (Pituitary hormone deficiency, combined 1)
DDB2 (Xeroderma pigmentosum, group E)
OCLN (Band-like calcification with simplified gyration and polymicrogyria; No OMIM mapping, confirmed by DO. [SN]. (Human Disease Ontology, DOID_0050656))
CRIPTO (Forebrain defects)
MTHFR (Homocysteinemia due to MTHFR deficiency)
INF2 (Charcot-Marie-Tooth disease, dominant intermediate E)
NCF2 (Chronic granulomatous disease, autosomal recessive cytochrome b-positive, type 2)
BCAP31 (Chromosome Xq28 deletion syndrome)
COL11A2 (Otospondylomegaepiphyseal dysplasia; An osteochondrodysplasia that results from mutations in the COL11A2 gene which results_in enlargement of the located_in epiphysis in located_in hand and located_in foot, distinct facial features, platyspondyly and hearing loss. (Human Disease Ontology, DOID_0080026))
APOE (Familial type 3 hyperlipoproteinemia)
SLC25A4 (Autosomal dominant progressive external ophthalmoplegia with mitochondrial DNA deletions 2)
GJB2 (Keratoderma palmoplantar deafness)
CHRNA4 (Epilepsy, nocturnal frontal lobe, type 1)
ACADVL (Very long chain acyl-CoA dehydrogenase deficiency; Very long-chain acyl-CoA dehydrogenase (VLCAD) deficiency (VLCADD) is an inherited disorder of mitochondrial long-chain fatty acid oxidation with a variable presentation including: cardiomyopathy, hypoketotic hypoglycemia, liver disease, exercise intolerance and rhabdomyolysis. (Orphanet Rare Disease Ontology, Orphanet_26793))
ASXL3 (Bainbridge-Ropers syndrome)
AIRE (Autoimmune polyglandular syndrome type 1, with reversible metaphyseal dysplasia)
LRP5 (High bone mass)
LGI1 (Epilepsy, lateral temporal lobe, autosomal dominant)
USH1C (Usher syndrome, type 1C)
GRIN2A (Focal epilepsy with speech disorder with or without mental retardation)
RPGRIP1L (Meckel syndrome type 5)
MMADHC (Methylmalonic aciduria, cblD type, variant 2)
DCTN1 (Perry syndrome; Perry syndrome is a rare inherited neurodegenerative disorder characterized by rapidly progressive early-onset parkinsonism, central hypoventilation, weight loss, insomnia and depression. (Orphanet Rare Disease Ontology, Orphanet_178509))

Collection: ClinVar Gene-Phenotype Associations
